Organism: Homo sapiens
Source: Rat Genome Database disease ontology annotations
Evidence codes: IAGP association of genotype and phenotype

Genes annotated directly (1):
- SOX6 (SRY-box transcription factor 6): IAGP from ClinVar; IAGP from OMIM; IAGP from ClinVar PMID:25741868; 2 more

Disease: Tolchin-Le Caignec Syndrome
A developmental disorder characterized by mildly to moderately impaired intellectual development and behavioral problems, such as autism, ADHD, labile mood, and aggressive episodes. Many patients have bony abnormalities. (OMIM)
Identifier: DOID:9005634
Synonyms: intellectual developmental disorder with behavioral abnormalities and variable bone defects; SOX6-RELATED CONDITION; TOLCAS
Parent terms: is a intellectual disability; is a syndrome
